# cell projection

Organism: Homo sapiens
Source: Harmonizome dataset GO Cellular Component Annotations 2015
Set type: cellular component

A prolongation or process extending from a cell, e.g. a flagellum or axon. (Gene Ontology, GO_0042995)

Genes (1197):
ARRB2, ANK2, STMN4, BNIP3, RP1, RAC3, GHRL, LRRTM1, NEK8, KIF5B, SWAP70, TSSK1B, VAMP1, P2RX4, RAPH1, HNRNPK, CATSPER1, RAB3IP, CRIPT, IFT56, MPP1, DNAH14, RPGRIP1L, ATL1, DPYSL3,
ROCK1, TTLL9, KCND2, FSCN2, ATF4, BBS9, STX1A, MTSS1, GABRG2, CTNND1, CDK6, CFAP221, AVP, RDX, TBC1D10A, STX2, TPM1, SLC9A6, PSD, P2RX3, SH3BGRL3, LRP1, MYCBP2, LPXN, RPS6,
DENND1A, APBB1IP, KIZ, DNAH10, SHANK3, PARD6A, SLC4A8, CTNNA3, AFAP1L1, ABI1, PSEN1, NF1, MAPK1, SCN2A, KLC3, FER, S100A4, IFT172, PALM, DCC, WIPF1, PTPN13, STX4, SLC25A31, ANKS1B,
RNF40, BAIAP2, MYO1G, PCARE, WDR11, MYO3B, ERMN, PCM1, KLHL24, DDN, MAP2K1, MAGEE1, MAPK8IP1, PDE6D, CLIP1, FOS, CFTR, GRIK2, POU4F1, MTHFR, ARL2BP, SNX2, CCK, MYO1B, PIP5KL1,
GRK2, SETX, TEKT1, PCDH8, MYADM, QDPR, CLN3, PTGDR2, SYNPR, LRFN3, SSTR3, PKM, NPBWR1, CBLIF, NRSN1, ARG1, AMFR, FGD2, URI1, SNAP23, GRIN2A, GAD2, DPYSL2, MME, SCN11A,
DYSF, PSTPIP1, ARHGEF26, AMOTL1, ABI3, EPHA5, HAVCR1, COQ6, SNX14, KIRREL3, CA2, TMEM185A, ATAT1, ELOVL5, CAPRIN1, ROPN1B, CACNA1F, TTC8, RPTOR, ENKUR, PRSS12, MYOC, STRN4, SPATA18, DYNLT4,
LRRC4, IQUB, RNF6, SEMA6A, STARD10, GNB3, NPFF, CASP5, PRKAR2B, SPHK1, CPEB3, MNS1, CTSV, PPT1, STMN2, RGS19, SYP, NR1D1, ESPN, UBE2Q1, NPBWR2, SOAT2, ODF4, SRC, NCDN,
MTPN, CEP41, IFT22, OCRL, CYS1, HNMT, ARHGEF6, RAC1, NPHP1, EEA1, DNAH11, KPTN, FRMD7, SPA17, ATP6V1D, PVALB, EPHB2, MAK, SAMSN1, INPP5E, IFT20, GRM1, DMD, ADCY4, ATP6AP2,
TUBB3, DNAH12, CRHBP, MYO5A, ARPC2, STRN3, KCNJ10, GRM3, CRHR1, SYNPO, ITSN1, SLC6A2, EVC, PTEN, NME5, ELMOD3, IGF1R, MYO10, ADCY6, GABRA2, PIP5K1B, NF2, GNAS, PTCH1, MPST,
IFT52, RAB11A, RAPGEF2, CIB1, GRIA3, SCNN1A, GPM6A, ANK3, P2RX2, CEP20, ATCAY, EPHB1, PPP5C, DLG4, REEP6, PKHD1, ARL13B, STMN1, CHRNB3, KLHL20, BBS2, SH3PXD2A, SLC17A8, S100A1, KIF1A,
SLC32A1, LRRC4B, DGKZ, CFAP52, PRKN, SRGAP2, ACTR3B, PICK1, ACTR3, TNFRSF21, ATXN1L, GRK4, SLC38A7, HOMER1, ADCY5, TIAM2, CABP1, NTNG2, CAMKK2, LSAMP, HTR2A, DAG1, MCF2L, SH3GL1, ADGRL1,
INPPL1, CDK5R1, KIF3A, UNC13A, FAM168B, PKD1, PODXL, DVL1, ARFIP2, SV2A, AHCY, ARPC5, PROM2, KIF17, PDLIM7, IFT70A, CFAP70, PARK7, NMB, UMOD, PROM1, P2RY1, TEKT4, TNFRSF12A, GRID2IP,
SEMA3A, SLC6A1, TEKT2, VAMP7, APOD, MEGF10, TXNDC8, PTGS1, GRIP1, SDF4, IFT38, RAB5A, ARL3, ATP2B2, RAB39B, TTC21B, GRIN2B, PPP1R9B, NEFL, MYO3A, AZIN2, TSC2, PRPH, FGD6, RILPL2,
CX3CR1, GNB1, PLEKHH2, NGDN, KATNA1, MKKS, PDZD7, SPAG16, SNCA, KCNA1, FERMT3, SUMO1, FAT1, IQGAP1, DNAI1, KCNJ11, SH3PXD2B, TTLL11, PDLIM5, ACADM, GRIA2, RAB13, CMKLR2, DYNC2I1, TBC1D32,
ASIC2, IFT80, CNIH2, TNFRSF1A, ZPR1, CHRM3, RSPH4A, RAB17, CTNNA2, ICAM2, PTK2B, CPNE5, TXNDC2, KNDC1, SSTR2, AJUBA, CFAP20, BGLAP, KPNA1, RHO, PIAS3, ACTB, ULK1, DRC4, CNGA3,
MYRIP, CYGB, SPAG17, MINK1, PDGFRA, MCHR1, ASS1, RAB15, SLC27A4, FMNL1, CSNK1A1, ARAP3, CYTH3, GNAO1, TNK2, NRBP1, WFS1, IQCE, SPATA7, DCDC2, PPP1CA, TENM4, ATP6V1B2, GTF2I, CIT,
RASGRF1, SNAP47, SUFU, SSTR1, P2RX7, PIP5K1C, CNGB3, CNTN4, CDH23, RBM3, KCNJ2, SLC17A6, INPP5K, PEX5L, CETN2, EPHA4, SLC11A2, LCP1, CHRNA3, PPP1R9A, PRKCA, OPRL1, MAP1B, APBB1, PTK6,
IGLON5, SLC9A1, SLC9C1, HTR6, SRD5A2, RAC2, APBB2, CEP250, PSPH, CETN1, NEGR1, IFT122, ABL2, PPEF2, AK1, PACSIN1, SCN10A, PXN, SLC1A3, ODAD1, DYNLRB1, HIF1A, CFAP53, DYNC2LI1, DGKI,
TXN2, SLC39A14, IFNGR1, KCNIP4, PACRG, CCDC13, CCNG1, RIN1, LIN7A, RHOU, IL6ST, IFT57, RAP1GAP2, OPA1, SYT1, MYL7, DNALI1, CLIC1, TGFB2, GRXCR2, CLSTN1, ELK1, IGSF5, SLC6A4, GABBR1,
CRMP1, CYBB, MTMR14, UTRN, CAMK1G, CATSPER3, DAB1, SYT5, CDC42, STOML3, ENPEP, OAZ3, NEDD9, ARRB1, KATNB1, GAS7, LY6G6D, FFAR2, WASF3, SPAG4, DDC, FMR1, TUBG1, FGD1, ITGA5,
BRINP3, STAR, PLXDC1, SPEF1, KIF13B, LZTS1, FGD3, NEK3, HTR2B, CLIC5, EVL, GRIA4, SYDE1, RGS10, KLHL1, FRMPD4, ALS2, SEZ6, BSN, FGD4, SLC6A11, STRC, PTPN12, SSTR4, GRIK1,
EFCAB7, TLN1, COMT, KIF7, RSPH9, AKAP4, RAF1, HDAC6, SLC2A2, GOPC, USH1C, GRID2, ARHGAP32, GRID1, HYDIN, DCX, MYOZ1, ACTL7A, GNAT3, CNP, CCDC40, NTRK2, ODAD3, RPS6KB1, BDKRB1,
AMIGO1, SCN7A, NOS1, UBE2I, LAYN, CEP290, MPDZ, CYRIB, CCR2, AHI1, CEP89, CAPN2, KLC1, B4GALT1, RGS2, MARK4, GRIN2C, MYH9, KIF19, ARFGEF2, TTLL5, RAB14, IGHMBP2, CFAP36, ITGB1,
NTRK1, ACTR2, CLIC4, PCDH15, DRD3, RASGRP2, PLCG1, MYO1D, ARF6, ELFN1, LDLRAP1, SLC6A3, P2RX6, RIPOR2, GSN, IFT54, KIF27, ADCY2, SNX9, NUMA1, TWF1, MOB4, HRH3, DICER1, CORO1A,
PAK1, SYT4, GIPC1, MACO1, VIL1, BRAF, TULP3, CCN3, IQCB1, SACS, CD2AP, NCAM2, PIP5K1A, KIFAP3, CACYBP, ACTN4, MYH10, EPHA7, MERTK, ANGPT1, ATXN10, ANKMY2, BEST2, NPHP4, BRK1,
KLHL41, CADM1, NPHP3, TRPM7, PINK1, EVC2, ABLIM1, SYN1, SLC17A7, ANGPT2, CHRNA4, MRI1, FKBP15, ARC, RAB27A, ABLIM3, GRIK4, TBC1D30, RAB8A, CALB1, PDGFA, FEZ1, HYAL2, LDHC, PKD2L1,
CDK16, CANX, PDE4C, KLHL2, OXTR, KCNJ14, PTPRM, FLACC1, DYNC2H1, MYH14, SH3RF1, TPGS1, SYNDIG1, DTNA, NRCAM, KCNC2, SIPA1L1, PIK3CA, GRIN3A, TH, DRD4, CORO1B, CYFIP2, CNTNAP4, SLC8A3,
CDC42SE2, ACOT7, DPP4, TMEM138, DYNLRB2, SLC30A3, AQP1, PKD1L1, OPRK1, THY1, ADAM22, CHL1, CAMK2N1, SMO, DCXR, SARM1, PLK3, TENM3, AQP11, MAGI1, OMP, ATP6V1B1, HCK, CACNA1A, TEKT5,
MYO6, LRRK2, UHMK1, ATP8B1, ALCAM, CYFIP1, FSCN1, TLN2, AGFG1, TTLL4, SIRT2, DNAAF5, CEP131, NEK4, BECN1, KCND1, MAGI2, TWF2, GHSR, OXCT2, HAP1, TSPEAR, APC, TPH1, CTNNB1,
ADD1, CORO1C, ABI2, HTT, MSN, CATSPERB, IGSF8, EPHA8, NEURL1, PARVB, GJA5, AMOT, GRXCR1, CEP295NL, CDK20, MKLN1, VAMP2, RALGDS, SCRIB, CYP17A1, PPP1R16B, LRP4, CHRNA10, MYO1A, NSMF,
TRPV4, WASL, BBIP1, GPI, PI4K2A, CTNNA1, RRM1, KIF3B, WASF2, ITGB1BP1, ANO2, NEFH, RCVRN, RP2, RAB25, WDR35, STX3, DTNBP1, IFT74, FLNA, TRIP10, PLK2, PFN1, AQP5, GRIA1,
IRX3, VPS16, VIM, BAG3, COBL, SH2B2, BDNF, FAP, GPR83, NDUFS7, DAW1, MAP2K4, RINL, FRMD4B, MCC, PDXP, ILK, CDHR2, DNAAF19, CATSPER2, SLC23A1, GLI3, ZNF385A, SHANK2, ITGA6,
ENPP7, OPRM1, MAX, PARVA, RTN4, RELN, IFT88, BIN1, TGFB1, CNTNAP2, F2RL1, BMPR2, TSGA10, DYNC1H1, NPHS1, CPLX2, CACNA1B, SLC4A7, KCNB1, TLR2, SNX1, TEKT3, PKD2, MAP1S, ENAH,
KCNA4, CHAT, GNAT2, TULP1, GABBR2, SI, DLD, CTTN, INPP5J, SNPH, CPEB4, ATP7A, NOTCH2, NCOA1, GRM6, NLGN1, ARF1, CCL2, WWOX, STAT1, PCNT, CLU, SMURF1, ACTN3, CXADR,
LPAR1, FABP7, CNR1, PTPRO, RARA, BBS12, TPH2, FAM107A, FOXA1, IGSF9, SAMD4A, ARHGAP1, BCAR1, SPTBN5, RAB3A, KIF3C, PHACTR4, KCND3, ATP8A2, GAP43, VCAM1, IL1RAPL1, KLC2, SORD, RNF38,
GCHFR, NRG1, EPHB3, ADCY3, FZD3, LAMP5, NCS1, IGF2BP1, LOXHD1, ARL6, WDR19, PCSK2, SSH1, EPS8, IRGM, DPYSL5, GRM2, KLHL14, CTTNBP2, SCN8A, STAU1, P2RX1, NHERF4, TTLL3, SEPTIN11,
ARPC3, GRIK5, CPLX1, FMN2, GRIN1, BEGAIN, TSC1, GDI1, GSK3B, CRP, PLEKHG5, PDE2A, GPER1, AVIL, CCSAP, SH3KBP1, PLXND1, HEPACAM, UBXN1, DNER, SSTR5, ITGA1, CFAP43, ANXA1, PTGS2,
CDK5, SAG, MLPH, TANC1, LAMA2, RPGR, MAPT, GLI1, ALMS1, TEK, FOSL1, S100B, ACP3, SLC1A4, FHOD1, MYO15A, GPR149, NECTIN1, DYNLL2, SNAP29, IFT70B, LIN7B, ROBO3, KIF18A, RPH3A,
MTMR2, ARL4C, AIF1, LYNX1, ACAD9, DNM3, UCN, DNAH7, MICALL2, CRB1, RASA1, LGI3, LDB3, AOC3, DAB2IP, NLGN4X, SLC9A3, GFAP, NTM, RUFY3, DNAAF11, BIN2, BRS3, SPTBN4, DST,
TTLL7, CABS1, ZFYVE27, GABRA5, MEFV, CPEB1, BACE1, CDH2, ARHGAP24, SPP1, ADAM21, WDR1, TAS2R43, PRKACA, ATP1A2, LCA5, CD302, ACVRL1, LIN7C, NCF1, SHARPIN, PURA, PANX1, CHRM1, MAF1,
TNPO1, ATP6V1E1, ARHGAP44, RAB22A, NRTN, IGSF9B, SNX5, ROPN1L, USH2A, KCNN2, SLC10A2, DOC2A, MYO9B, RGS14, ADAM15, FADD, APP, TOPORS, TACR1, RPL28, FGF13, ARL2, STRN, NHS, DOCK4,
SNAP25, ACTN1, CAMP, ATP1A3, CAV1, KCNA2, CNKSR2, GNAT1, ZDHHC5, DYNC2I2, LAMP1, OPHN1, INHA, OPCML, OFD1, TPRN, ADCY10, KCNIP3, GRIK3, LPAR3, S100A6, TMEM216, ANKS1A, NHERF1, MYO7A,
SLIRP, TAC1, STON2, ARHGAP31, RPGRIP1, DRD2, CLRN1, GPR161, PKN2, MDK, NRP1, PPM1A, SHANK1, SKOR1, DNAL4, RHEB, DYNLL1, IFT43, ABAT, RAP1A, ADORA1, ADCYAP1R1, GRM7, CNR2, SPAG6,
STMN3, CARMIL1, HCN1, ARHGEF7, WASHC1, DIAPH1, ARR3, SNTN, TUBB4A, GRM5, PTK2, PSEN2, UCHL1, MYO1C, CFAP45, CPNE6, PDC, MYLK, PRKCG, LRP8, PTPRK, OPRD1, LLGL1, NEFM, PLCB4,
CFAP58, ASAP3, SVIL, RAB10, PALMD, SIAH2, NAXE, NPTX1, KNCN, KIF1B, NDN, TMPRSS15, RILPL1, IFT81, CFAP126, TESC, CFAP44, UBB, ARHGEF15, VAMP3, ZWINT, GRIN2D, GRB7, WHRN, HTR3A,
RACK1, FAM161A, DBNL, RSPH1, BBS10, CAD, S100A11, FBXO2, FGD5, LIMK1, KCNIP1, CADM2, APOE, DSCAM, NPY2R, CASP8, DOCK7, MAPK8IP3, GRIN3B, SPATA13, TRIM9, PAFAH1B1, NPY5R, IFT25, DRC7,
UNC119B, HOMER2, PDPN, PSD2, CCDC88A, TAOK2, ADGRG1, HTR5A, TBCC, PALLD, CABYR, IFT46, SCYL3, BBS4, MTM1, ACTN2, CDH13, PDPK1, MUL1, CLCA1, YWHAE, BMPR1A, ITPKA, RHOA, TRAPPC4,
TP63, FARP1, ANKS6, GLUL, IQGAP2, EZR, ITPR3, NFIB, HAX1, MAP3K12, GLI2, SGCE, MTOR, MAPK3, ANXA2, CYBA, SRCIN1, ATP6V1A, IFT140, IFT27, ALDOC, DBN1

Link: http://amigo.geneontology.org/amigo/term/GO:0042995
